# WP_CAFFEINE_IN_BLOOD_VESSELS

Organism: Homo sapiens
Source: MSigDB 2026.2.Hs, WikiPathways

Caffeine in blood vessels

Members (33):
- ADCY1 (adenylate cyclase 1)
- ADCY2 (adenylate cyclase 2)
- ADCY3 (adenylate cyclase 3)
- ADCY4 (adenylate cyclase 4)
- ADCY5 (adenylate cyclase 5)
- ADCY6 (adenylate cyclase 6)
- ADCY7 (adenylate cyclase 7)
- ADCY8 (adenylate cyclase 8)
- ADCY9 (adenylate cyclase 9)
- ADORA2A (adenosine A2a receptor)
- ADORA2B (adenosine A2b receptor)
- ADORA3 (adenosine A3 receptor)
- ADRA1A (adrenoceptor alpha 1A)
- ADRA1B (adrenoceptor alpha 1B)
- ADRA1D (adrenoceptor alpha 1D)
- CALM1 (calmodulin 1)
- CALM2 (calmodulin 2)
- CALM3 (calmodulin 3)
- GUCY1A1 (guanylate cyclase 1 soluble subunit alpha 1)
- GUCY1A2 (guanylate cyclase 1 soluble subunit alpha 2)
- GUCY1B2 (guanylate cyclase 1 soluble subunit beta 2 (pseudogene))
- MYLK (myosin light chain kinase)
- NOS3 (nitric oxide synthase 3)
- PDE3A (phosphodiesterase 3A)
- PDE3B (phosphodiesterase 3B)
- PDE4A (phosphodiesterase 4A)
- PDE4B (phosphodiesterase 4B)
- PDE4D (phosphodiesterase 4D)
- PPP1CB (protein phosphatase 1 catalytic subunit beta)
- PPP1R12A (protein phosphatase 1 regulatory subunit 12A)
- PPP1R12C (protein phosphatase 1 regulatory subunit 12C)
- RYR2 (ryanodine receptor 2)
- RYR3 (ryanodine receptor 3)

Exact source: WP5601
